Organism: Bos taurus
Source: Gene Ontology annotations
Aspect: molecular function
Evidence codes: IEA electronic annotation

Genes annotated directly (2):
- MSH3 (mutS homolog 3): contributes to, IEA
- MSH2 (mutS homolog 2): contributes to, IEA

GO term: single guanine insertion binding
Binding to a double-stranded DNA region containing a single guanine insertion or a deletion that results in an unpaired guanine.
Identifier: GO:0032142
Parent terms: is a single base insertion or deletion binding
